Organism: Homo sapiens
Source: miEAA, miRTarBase mature

microRNAs (20):
hsa-miR-7106-3p, hsa-miR-1343-3p, hsa-miR-2861, hsa-miR-6783-3p, hsa-miR-6892-3p, hsa-miR-6742-3p, hsa-miR-6852-5p, hsa-miR-615-5p, hsa-miR-7704, hsa-miR-642a-5p, hsa-miR-4480, hsa-miR-6854-5p, hsa-miR-2276-5p, hsa-miR-6882-3p, hsa-miR-18a-3p, hsa-miR-4469, hsa-miR-939-3p, hsa-miR-6742-5p, hsa-miR-1976, hsa-miR-6845-3p

microRNA set: ZNF488
